Relations of Homo sapiens CLK4 in curated interaction databases, through Pathway Commons

CLK4 interacts with AHCYL1 (BioGRID) [PMID 33961781]; AHCYL2 (IntAct/BioGRID) [PMID 23602568]; BIVM-ERCC5 (BioGRID) [PMID 36736316]; CLASRP (BioGRID/HPRD) [PMID 12169693]; DSP (IntAct/BioGRID) [PMID 32707033]; ESR1 (IntAct/BioGRID) [PMID 31527615]; GSK3B (IntAct/BioGRID) [PMID 32707033]; GTF2H2 (BioGRID) [PMID 36736316]; GTF2H2C (BioGRID) [PMID 36736316]; GTF2H2C_2 (BioGRID) [PMID 36736316]; HAL (IntAct/BioGRID) [PMID 32707033]; HNRNPCL2 (BioGRID) [PMID 33961781]; HSPB2 (HPRD) [PMID 12705895]; JMJD6 (IntAct/BioGRID) [PMID 21555454, 28514442, 33961781]; KPNA1 (IntAct/BioGRID) [PMID 25416956]; KRTAP10-3 (BioGRID) [PMID 25416956]; KRTAP10-6 (IntAct/BioGRID) [PMID 32296183]; KRTAP10-7 (IntAct/BioGRID) [PMID 25416956, 32296183]; KRTAP10-8 (IntAct/BioGRID) [PMID 25416956]; KRTAP10-9 (IntAct/BioGRID) [PMID 25416956]; LATS1 (BioGRID) [PMID 35941108]; LGALS7 (IntAct) [PMID 32707033]; LGALS7B (IntAct) [PMID 32707033]; LNX1 (BioGRID) [PMID 29121065]; MITF (BioGRID) [PMID 35092699].
CLK4 interacts with MOV10 (BioGRID) [PMID 22658674]; PIM2 (IntAct/BioGRID) [PMID 26496610]; POF1B (IntAct/BioGRID) [PMID 32707033]; RASA4 (BioGRID) [PMID 23602568]; RBBP6 (BioGRID) [PMID 32460013]; RGMA (IntAct/BioGRID) [PMID 26496610]; RNF181 (IntAct/BioGRID) [PMID 21988832]; SERPINB3 (IntAct/BioGRID) [PMID 32707033]; SRPK1 (IntAct/BioGRID) [PMID 23602568]; SRRM2 (IntAct/BioGRID) [PMID 23602568]; SRRM4 (IntAct/BioGRID) [PMID 32296183]; SRSF1 (BioGRID) [PMID 34316707]; SRSF10 (BioGRID) [PMID 34316707]; SRSF4 (BioGRID) [PMID 33961781]; SRSF5 (BioGRID) [PMID 33961781]; SRSF6 (BioGRID) [PMID 33961781]; SUB1 (BioGRID) [PMID 23602568]; UBL5 (IntAct/BioGRID/HPRD) [PMID 12705895, 12824502]; YAF2 (BioGRID) [PMID 36736316]; ZC3H18 (IntAct/BioGRID) [PMID 28514442, 33961781]; ZRANB1 (BioGRID) [PMID 35944360].